GO term: regulation of proteolysis
Species: Sus scrofa
Database: Gene Ontology annotations
Description: Any process that modulates the frequency, rate or extent of the hydrolysis of a peptide bond or bonds within a protein.
Identifier: GO:0030162
Synonyms: regulation of peptidolysis
Parent terms: is a regulation of protein metabolic process
Regulates: regulates proteolysis
Child terms with annotated genes: negative regulation of proteolysis (28); positive regulation of proteolysis (34); regulation of membrane protein ectodomain proteolysis (19); regulation of peptidase activity (2); regulation of protein processing (24)
Aspect: biological process
Evidence codes: IBA biological aspect of ancestor; IEA electronic annotation

Genes annotated directly (6):
- CLN3 (CLN3 lysosomal/endosomal transmembrane protein, battenin): involved in, IEA
- GSAP (gamma-secretase activating protein): involved in, IEA
- NEDD8 (NEDD8 ubiquitin like modifier): involved in, IBA
- PARL (presenilin associated rhomboid like): involved in, IEA
- SPOP (speckle type BTB/POZ protein): involved in, IBA
- SPOPL (speckle type BTB/POZ protein like): involved in, IBA

Further genes annotated to more specific terms (67):
ACP4 ADAM8 ADRA2A ANXA2 APOE ARHGEF2 ASPH BAD BAG2 BAG6 CAPN3 CHAC1 CLEC3B CLN6 CSTB CTSZ F12 F2 FGFR4 GAS1 HDAC2 HDAC6 IFNG IL10 KNG1
LOC110261265 LOC146405819 LRRK2 MELTF MYH9 NKD2 NR1H3 NRDC OGT PACSIN3 PERP PLAT PLGRKT PRSS37 PTPN3 RHBDD1 RNF139 SERPINE1 SERPINE2 SNX33 SNX9 SPINK14 SPINK7 SPINK9 STUB1
SUFU TBC1D10A THBS1 TIMP1 TIMP3 TIMP4 TM4SF20 TMEM98 TNF TNFRSF1B TNP1 TNP2 TRIM32 TSPAN15 TSPAN17 TSPAN5 VTN
